Organism: Mus musculus
Source: miEAA, miRBase Seed family mature

microRNAs (1):
- mmu-miR-7002-5p

microRNA set: UGGCUUC
